Organism: Homo sapiens
Source: Harmonizome dataset GO Biological Process Annotations
Set type: biological process
Association: gene-biological process associations from curated gene annotations
Measurement: association by literature curation

Genes (22):
VPS4B, SBDS, CHMP1B, AURKA, BORA, PARP3, CHMP1A, CHMP4C, AURKB, CHMP5, PKD1, CHMP2B, TPX2, SENP6, RNF4, PSRC1, PDCD6IP, PLK1, CHMP2A, CCNB1, CHMP4B, TPR

Gene set: regulation of spindle organization
Any process that modulates the rate, frequency or extent of the assembly, arrangement of constituent parts, or disassembly of the microtubule spindle. (Gene Ontology, GO_0090224)
Link: http://amigo.geneontology.org/amigo/term/GO:0090224
